microRNA set: phylloquinone catabolic process (GO:0042376)
Species: Mus musculus
Database: miEAA, GO Annotations indirect mature

microRNAs (1):
mmu-miR-124-3p
